Organism: Homo sapiens
Source: Rat Genome Database disease ontology annotations
Evidence codes: IAGP association of genotype and phenotype

Genes annotated directly (1):
- SCN5A (sodium voltage-gated channel alpha subunit 5): IAGP from ClinVar PMID:10200053

Disease: Long QT Syndrome 3/6
Identifier: DOID:9002643
Synonyms: LONG QT SYNDROME 3/6, DIGENIC; LQT3/6, DIGENIC
Parent terms: is a long QT syndrome
